positive regulation of protein localization to early endosome
Rattus norvegicus, Gene Ontology annotations

Any process that activates or increases the frequency, rate or extent of protein localization to early endosome.

Identifier: GO:1902966
Synonyms: positive regulation of protein localisation in early endosome; positive regulation of protein localisation to early endosome; positive regulation of protein localization in early endosome; up regulation of protein localisation in early endosome; up regulation of protein localisation to early endosome; up regulation of protein localization in early endosome
Parent terms: is a regulation of protein localization to early endosome; is a positive regulation of protein localization to endosome
Regulates: positively regulates protein localization to early endosome
Aspect: biological process
Evidence codes: IBA biological aspect of ancestor; IEA electronic annotation; ISO sequence orthology; ISS sequence or structural similarity

Genes annotated directly (10):
- Dtx3l (deltex E3 ubiquitin ligase 3L): involved in, IEA; ISO
- Egf (epidermal growth factor): involved in, ISO
- Ezr (ezrin): involved in, IBA; ISO
- Mgat3 (beta-1,4-mannosyl-glycoprotein 4-beta-N-acetylglucosaminyltransferase): acts upstream of or within, ISS; ISO
- Msn (moesin): involved in, IBA; ISO
- Nf2 (NF2, moesin-ezrin-radixin like (MERLIN) tumor suppressor): involved in, IBA
- Rdx (radixin): involved in, IBA; IEA; ISO
- Rock2 (Rho-associated coiled-coil containing protein kinase 2): involved in, ISO
- Sorl1 (sortilin related receptor 1): involved in, IEA; ISO
- Vegfa (vascular endothelial growth factor A): involved in, ISO
